PMC11236317-aging-16-205930-s001.pdf-1-CREB3L1_CREB3L1
Homo sapiens, Harmonizome dataset Rummagene Transcription Factor Associations 2026

Study: PMC11236317
Set type: transcription factor
Association: gene-transcription factor associations from automated text-mining of biomedical literature
Measurement: association by text-mining

Genes (50):
- ABCC4 (ATP binding cassette subfamily C member 4 (PEL blood group))
- ALDH2 (aldehyde dehydrogenase 2 family member)
- BMP4 (bone morphogenetic protein 4)
- BRCA2 (BRCA2 DNA repair associated)
- CCKBR (cholecystokinin B receptor)
- CDH1 (cadherin 1)
- CHRM1 (cholinergic receptor muscarinic 1)
- CSNK1G3 (casein kinase 1 gamma 3)
- CYP11A1 (cytochrome P450 family 11 subfamily A member 1)
- CYP1A2 (cytochrome P450 family 1 subfamily A member 2)
- CYP8B1 (cytochrome P450 family 8 subfamily B member 1)
- DDB2 (damage specific DNA binding protein 2)
- DRD1 (dopamine receptor D1)
- EIF3B (eukaryotic translation initiation factor 3 subunit B)
- EIF4G1 (eukaryotic translation initiation factor 4 gamma 1)
- FOSL2 (FOS like 2, AP-1 transcription factor subunit)
- GCKR (glucokinase regulator)
- GHSR (growth hormone secretagogue receptor)
- GNRHR (gonadotropin releasing hormone receptor)
- HSPG2 (heparan sulfate proteoglycan 2)
- IL1A (interleukin 1 alpha)
- KCNMA1 (potassium calcium-activated channel subfamily M alpha 1)
- LIPE (lipase E, hormone sensitive type)
- MAT1A (methionine adenosyltransferase 1A)
- MAT2A (methionine adenosyltransferase 2A)
- ME1 (malic enzyme 1)
- MECP2 (methyl-CpG binding protein 2)
- MRGPRX1 (MAS related GPR family member X1)
- NQO2 (N-ribosyldihydronicotinamide:quinone dehydrogenase 2)
- OPN3 (opsin 3)
- PAH (phenylalanine hydroxylase)
- POU1F1 (POU class 1 homeobox 1)
- PTGS2 (prostaglandin-endoperoxide synthase 2)
- PTS (6-pyruvoyltetrahydropterin synthase)
- PVALB (parvalbumin)
- QDPR (quinoid dihydropteridine reductase)
- RAPGEF3 (Rap guanine nucleotide exchange factor 3)
- RBL1 (RB transcriptional corepressor like 1)
- RBM3 (RNA binding motif protein 3)
- RPL38 (ribosomal protein L38)
- RPS6KA5 (ribosomal protein S6 kinase A5)
- SCN5A (sodium voltage-gated channel alpha subunit 5)
- SLC6A2 (solute carrier family 6 member 2)
- ST3GAL3 (ST3 beta-galactoside alpha-2,3-sialyltransferase 3)
- SULT1A3 (sulfotransferase family 1A member 3)
- TCF7L2 (transcription factor 7 like 2)
- TIMP1 (TIMP metallopeptidase inhibitor 1)
- TRIM24 (tripartite motif containing 24)
- USP21 (ubiquitin specific peptidase 21)
- ZFHX3 (zinc finger homeobox 3)
